SIRT3 (sirtuin 3)
Homo sapiens, TFLink, small- and large-scale evidence

Targets (42):
ARHGAP28, ASAP1, ATG7, ATP13A3, BCAR1, CCDC57, CSNK2B, DAB2, FKBP4, FOXO3, GAL3ST1, GCC2, GPANK1, GPR75, HACL2, INTS9, L3MBTL1, MAP2K1, MRPL49, MTUS1, MYO1E, NSL1, NSMF, NUP98, PABPC1,
PHKG1, POPDC1, PPP1R42, RGL4, RMDN1, SAMD4A, SCNM1, SEC61A2, SLF2, SNX10, SNX11, TAFA2, TATDN3, TFRC, TRAJ19, WIPF3, YWHAZ
